Actomyosin
Homo sapiens, Harmonizome dataset COMPARTMENTS Curated Protein Localization Evidence Scores 2025

Any complex of actin, myosin, and accessory proteins. (Gene Ontology, GO_0042641)

Link: http://amigo.geneontology.org/amigo/term/GO:0042641
Set type: cellular component
Association: protein-cellular component associations by integrating evidence from manual literature curation
Measurement: association by literature curation

Genes (54):
PXDN, TPM4, TPM3, FSCN1, CORO1B, CNN2, LIMA1, AMOT, PDLIM4, FAM107A, CDC42BPB, PDLIM1, CDC42BPA, MYO18A, PALLD, ZYX, ACTA1, MYH10, FBLIM1, PTK2, ACTN1, ABLIM1, ABLIM3, SYNPO2, DAAM1,
NEBL, LIMCH1, SIPA1L3, SEPTIN11, PGM5, DBN1, LUZP1, MYLK, MYH9, SEPTIN7, SEPTIN9, MYH14, PDCD6IP, SEPTIN12, TPM1, MYL9, SORBS1, MYL12B, SYNPO, LPP, LDB3, UNC13D, ACTL8, PDLIM5, PDLIM7,
PDLIM2, PDLIM3, PRICKLE4, TRIP6
